microRNA set: viral translation
Species: Homo sapiens
Database: miEAA, miRPathDB GO Biological process mature

microRNAs (2):
hsa-miR-106b-3p, hsa-miR-615-3p
